Organism: Dictyostelium discoideum
Source: Gene Ontology annotations
Aspect: biological process
Evidence codes: IEA electronic annotation

Genes annotated directly (2):
- udpA (uridine phosphorylase): involved in, IEA
- udpB (uridine phosphorylase): involved in, IEA

Further genes annotated to more specific terms (20):
ada, adi1, adk, adkA, cda, dak, DDB_G0268036, DDB_G0275179, DDB_G0283309, DDB_G0284915, DDB_G0286085, DDB_G0288723, DDB_G0291478, dgk, hprT, iunH, pgmB, purA, sahA, thyB

GO term: nucleoside metabolic process
The chemical reactions and pathways involving a nucleoside, a nucleobase linked to either beta-D-ribofuranose (a ribonucleoside) or 2-deoxy-beta-D-ribofuranose, (a deoxyribonucleoside), e.g. adenosine, guanosine, inosine, cytidine, uridine and deoxyadenosine, deoxyguanosine, deoxycytidine and thymidine (= deoxythymidine).
Identifier: GO:0009116
Synonyms: nucleoside metabolism
Parent terms: is a nucleobase-containing small molecule metabolic process; is a carbohydrate derivative metabolic process
Child terms with annotated genes: pyrimidine nucleoside metabolic process (7); ribonucleoside metabolic process (17); 2'-deoxyribonucleoside metabolic process (4); nucleoside biosynthetic process (12); nucleoside catabolic process (8); purine nucleoside metabolic process (15)
